Curated Gene Ontology annotations of one organism
Evidence codes: ISS sequence or structural similarity

periplasmic space (cellular component, GO:0042597)
- aphA (Class B acid phosphatase): located in, ISS

Organism: Haemophilus parainfluenzae T3T1
